Transcription factor: TBC1D22A (TBC1 domain family member 22A)
Species: Homo sapiens
Database: TFLink, small- and large-scale evidence

Targets (1):
- ACBD3 (acyl-CoA binding domain containing 3)
